1700016D06Rik
Mus musculus, miEAA, miRTarBase mature

microRNAs (7):
- mmu-miR-329-3p
- mmu-miR-3473c
- mmu-miR-3473d
- mmu-miR-362-3p
- mmu-miR-674-5p
- mmu-miR-693-3p
- mmu-miR-760-5p
